leupeptin
Homo sapiens, Harmonizome dataset CTD Gene-Chemical Interactions

A peptide that has formula C20H38N6O4. (Chemical Entities of Biological Interest Ontology, CHEBI_6426)

Link: http://ctdbase.org/detail.go?type=chem&acc=C032854
Set type: chemical
Association: gene-chemical associations by manual literature curation
Measurement: association by literature curation

Genes (14):
- AKT1 (AKT serine/threonine kinase 1)
- AQP8 (aquaporin 8)
- BAX (BCL2 associated X, apoptosis regulator)
- CASP6 (caspase 6)
- CDH1 (cadherin 1)
- CTNNB1 (catenin beta 1)
- CTSB (cathepsin B)
- CXCL8 (C-X-C motif chemokine ligand 8)
- CYP2E1 (cytochrome P450 family 2 subfamily E member 1)
- IL1A (interleukin 1 alpha)
- IL6 (interleukin 6)
- KLK8 (kallikrein related peptidase 8)
- NEFL (neurofilament light chain)
- PLIN1 (perilipin 1)
